Disease: ocular albinism 1
Species: Rattus norvegicus
Database: Rat Genome Database disease ontology annotations
Description: An eye disease that is characterized by reduced pigmentation of the iris and the resulting impairment of visual acuity without significantly affecting the color of skin or hair and has material basis in mutation in the GPR143 gene that encodes segments of the melanosomes that stores melanin.
Identifier: DOID:0050633
Synonyms: Nettleship-Falls type ocular albinism; OA1; ocular albinism; Ocular Albinism Type 1; ocular albinism type I
Parent terms: is a Albinism
Child terms with annotated genes: ocular albinism with sensorineural deafness (1)
Evidence codes: ISO sequence orthology; ISS sequence or structural similarity

Genes annotated directly (13):
- Rab27a (RAB27A, member RAS oncogene family): ISO from ClinVar PMID:10835631
- Ttn (titin): ISO from ClinVar PMID:25741868
- Mthfr (methylenetetrahydrofolate reductase): ISO from ClinVar
- Oca2 (OCA2 melanosomal transmembrane protein): ISO from ClinVar PMID:12713581
- Gpr143 (G protein-coupled receptor 143): ISO from CTD; ISO from OMIM; ISO from ClinVar PMID:11214907; 1 more
- Dct (dopachrome tautomerase): ISO from ClinVar PMID:25741868
- Slc24a5 (solute carrier family 24 member 5): ISO from ClinVar PMID:16199547; ISS from MouseDO
- Champ1 (chromosome alignment maintaining phosphoprotein 1): ISO from ClinVar
- Ticam1 (TIR domain containing adaptor molecule 1): ISO from ClinVar PMID:25741868
- Frmd7 (FERM domain containing 7): ISO from ClinVar PMID:25741868
- Slc45a2 (solute carrier family 45, member 2): ISO from ClinVar PMID:14961451
- Tyrp1 (tyrosinase-related protein 1): ISO from ClinVar PMID:25741868
- Tyr (tyrosinase): ISO from ClinVar PMID:13680365; ISO PMID:7704033

Further genes annotated to more specific terms (1):
- Mitf (melanocyte inducing transcription factor)
